# regulation of transcription, DNA-templated (GO:0006355)

Organism: Drosophila melanogaster
Source: FlyEnrichr library GO Biological Process 2018
Set type: genes annotated to a Gene Ontology biological process

Genes (140):
ab, ac, Acf, Ada2b, Adf1, al, ash1, ash2, Atf3, bab1, bab2, bap, bcd, Bgb, bi, Bin1, bowl, br, brwl, Bx, cbt, Cf2, cg, CG10949, CG10959,
CG11710, CG11902, CG11906, CG12942, CG15073, CG17328, CG17359, CG17440, CG1792, CG1894, CG2202, CG2889, CG30431, CG31441, CG31627, CG31875, CG3726, CG42526, CG4707, CG4820, CG5846, CG6813, Chi, chm, chn,
ci, ct, CtBP, CTCF, D, D19A, D19B, d4, da, Daxx, disco, dl, dmpd, Dp, Dr, E(bx), eg, Elp1, Elp3, en, enok, Ets96B, fd19B, fkh, ftz-f1,
Hand, Hel89B, Hmx, Hnf4, hng1, hng2, hng3, Hr4, hry, Hsf, idc, Ino80, jub, Klf15, kto, MED1, MED10, MED11, MED14, MED16, MED17, MED18, MED4, MED6, MED7,
MED8, Mi-2, mip130, mirr, Myb, Myc, N, Nipped-A, Nipped-B, Nup75, pan, Parp1, pont, ranshi, REPTOR, retn, Rfx, Rga, salm, salr, scf, Scm, Sox14, Sox15, Sox21a,
SREBP, Su(var)205, tey, Tgi, tgo, tin, tio, Tip60, Topors, vis, vnd, woc, Xpd, z, Zaf1
